Organism: Homo sapiens
Source: DSigDB
Evidence: Therapeutic Target Database

Inhibitor (7):
CA1, CA12, CA14, CA2, CA4, CA6, CA9

Compound: Octyl Sulfamate
